CRC binding targets
Arabidopsis thaliana, Plant Cistrome DAP-seq (O'Malley et al. 2016)

Family: C2C2YABBY
Product: Plant-specific transcription factor YABBY family protein
GEO sample: GSM1925165
Assay: DAP-seq on native, methylated leaf genomic DNA
Peaks: 9178
Target rule: peak summit from 1,000 bp upstream to 200 bp downstream of the gene start

Genes with a peak near their start (2977):
PGR7, RKD2, AT4G16630, AT1G14460, AT2G45340, AT5G11240, MIR2111a, YSL5, AT3G48185, PUB25, AT5G27300, UXS4, AT1G60200, AT2G03320, AOP1, ATATH8, PPC1, AT3G27880, AT1G65000, TIFY8, AT1G31163, AT1G53633, PPD5, AT4G18540, PUB12,
MIR399f, UBQ13, AT3G23633, BMY3, AT1G52390, BCA6, SGP1, AT1G21528, AT5G45350, AT3G32052, ARA1, UGT75B1, MYB14, AT4G31470, AT5G10800, AT3G02242, AT5G63940, AT3G61840, LFY, DIS1, AT3G07670, AT5G38780, AT5G54940, AT2G18210, AT4G21745,
AT3G12410, CBL1, ACR4, ACD11, ABCG27, AT5G50345, BRCA2(IV), AT1G61690, AT1G11850, PRORP1, AT2G28540, AT3G04525, AT5G44360, AT1G11550, AT2G23672, STP4, AT1G19968, AT3G01260, AT4G37235, AT4G09965, AT5G38160, LARP1c, MYB63, PGSIP1, WRKY12,
NCED2, EMB2745, XSP1, CYCP4;1, AT4G38490, AT4G19220, AT3G18930, ABCF4, AT5G67170, MYB23, AT5G59480, AT1G33680, TRA2, AT2G24530, CYCT1;4, AT2G18830, AT3G18060, REME1, IMPA-2, SHN3, AT3G60200, AT5G03810, AT1G50650, AT3G44840, AT3G51238,
NUDT10, PMEI1, AT1G27135, BAG7, AT5G11416, NUDX13, AT5G63168, AT1G02290, AT3G20930, AT5G19175, AT2G21188, SCL14, AT4G30750, AT3G26539, AT3G47380, PME38, AT3G27480, AT1G33090, AT2G15770, UNE17, AT5G42785, AT3G11960, AAP7, AT3G26240, GLCAK,
AT2G01260, AT5G06110, AT3G44780, B73, AT4G38040, AT1G12663, AT2G37240, AT2G45670, EXO70C1, AT2G32240, AT2G02960, AT2G40400, AT5G01710, AT1G17400, AT5G23510, AT4G20820, AT3G63240, AT3G52510, AT5G19580, NET1C, CPSF73-II, UMAMIT12, ADK1, AAPT2, AT4G40030,
AT3G08650, scpl22, AT5G55860, AT4G03360, AT1G23465, AT5G06700, PDLP7, ZYP1b, AT4G23680, AT1G12010, TAS3b, DCL1, EBS, AT2G44010, AT2G39650, NHO1, AT5G54130, AT1G15350, FTSZ2-1, AT1G50590, GAUT12, CHX17, B120, AT1G18850, IRT2,
AT2G27670, AT4G02733, ARIA, AT3G19030, RR18, ARO2, PYD4, AT5G57730, PRN, CSLE1, BIN4, AT2G22030, AT5G59260, GRXS13, AT2G15320, AT3G17500, AT1G22480, AT3G15490, AT3G62120, AT1G19310, AT4G34332, AT5G48960, ACHT5, AT5G15010, BGLU24,
NF-YB5, ATGP4, AT5G22400, AT1G16310, AT1G75600, AT3G32050, ERD6, AT3G47347, AT2G12475, AT2G43600, NGA3, AT1G31300, AT5G58830, AT1G26370, SRC2, ATO, AT1G52330, FUS3, AT1G35255, AT3G15110, AT5G19440, AT1G55240, HAT3, LOX3, AT2G44660,
AT3G49350, GATL5, MUB5, AT5G44520, cwINV6, ATL15, AT5G49140, MIR416, AT5G42680, AT2G23110, AT3G54520, AT2G39430, HIPP20, VTC2, GALS3, AT4G15160, AT1G80200, MMZ3, AT5G20660, RRTF1, AT1G35780, AT3G21670, ABCI18, AT4G12405, GDU3,
ERF6, AT2G35280, MPPalpha, AT5G11610, EXPA17, ORP4B, AT4G28775, AT5G45460, M10, AT1G59880, AT5G01712, FYPP3, AT3G06830, AT4G32020, AT5G20030, WRKY72, AT5G18360, AT1G11560, AT3G11920, AT5G54855, AT2G37400, AT1G08800, LCR66, AT5G19270, AT4G18000,
AT4G18850, AT3G18250, bZIP48, AT4G03220, AT3G58320, AT1G72420, AT2G41670, FMO GS-OX3, AT1G16180, AT1G18530, ACP5, TDF1, AT3G55570, MIZ1, EXPB3, BGLU45, AT2G32020, BLH1, AT4G02000, AT3G27025, UGT72E1, AT5G07860, AT3G02510, AT5G60400, CYP81F4,
AT2G46375, ALE2, XTH5, PCNA2, AT1G04295, AT1G02070, WIP4, IBH1, KOM, AT1G75590, BZIP61, UGT74F2, AT3G03341, NIA2, AT5G18370, PES1, AT5G50340, AT3G22470, ATCRT1, CESA4, AT3G04860, RGP3, CYP716A2, BAM1, PDC2,
AT2G28671, RR20, ARR9, MIR868, AT1G66490, PHS1, ZIGA4, RABA4D, AT5G42825, AT1G10090, AT3G62650, AT4G25250, AT2G03260, AT1G67855, AT3G19663, MCT2, AT3G06070, MAPKKK13, BOR4, UGT85A4, DRM2, RS2Z32, SMC2, LCBK1, AT4G33440,
AT4G17840, NAC095, AT2G40802, CYP82G1, GH9C2, AT4G10520, ADNT1, ATAUX2-11, AT4G25710, AT3G13440, AT5G57860, AT2G33430, PUM4, AT1G10000, AT5G16010, ZFN2, UMAMIT26, AT3G13432, AT2G25780, AT1G51035, AT4G34265, AT4G32370, UGT88A1, DPMS2, AT2G35070,
MUR3, NF-YA1, INO, AT1G30800, WRKY53, SHH1, AT3G62940, DRB5, AT5G58400, AT1G52325, AT1G57980, AGP24, AT2G37750, AT3G22072, BAK1, TBL15, TPS13, GulLO4, AT2G43880, HEB1, AT2G41120, GAE2, AT2G19160, AT3G03852, TASIR-ARF,
AT1G06760, AT3G27240, AT2G23160, AT3G19370, AT2G44140, RLP28, AT2G40430, QWRF4, CCD8, AT1G64190, BGL2, DPA4, EMB2654, KEA1, AT5G37290, AT3G16650, TOC64-III, AT2G03565, ANNAT8, AT5G03180, AT4G35905, AT2G20590, CIPK4, HB-3, AT5G52130,
AP19, AT2G23100, AT3G43710, MYB60, CLL2, AT2G28060, AT3G53590, AT5G64270, AT2G33970, DOX1, AtLEA4-1, AT3G61700, AT4G26255, AT3G48346, NCED5, ADS1, AT5G38060, AT3G52905, UGT76B1, TRN2, AT5G56480, AT4G29580, ABCB7, AT1G15002, AT4G13040,
AT2G38240, AT3G52440, AT1G21590, AT2G01480, AT2G32795, BRCC36B, AT4G34380, DEG2, AT1G56050, AT3G27360, PES2, AT1G73320, AT5G56840, AT1G10490, AVA-P4, AT1G70750, AT1G25390, AT1G02360, AT1G68180, PSBR, AT4G39756, AT4G08395, AT2G42220, AT1G51850, MDP40,
AT3G28958, AT4G39795, AT1G03070, AT3G29305, AT3G04200, AT5G60060, AT5G62360, AT2G41178, AT4G26380, AT3G08740, PRA1.B2, AT1G72460, MS1, AT2G47880, AT3G19660, AT3G48060, CYP76C4, AT1G76940, AT1G56500, AT5G17070, AT4G01740, AT2G27630, AT4G22380, AT3G09950, AT3G47342,
LOS1, RALFL10, AT5G16486, VPS24.1, GL2, AT4G16195, AT3G58193, AT2G47410, AT4G15520, RBL4, AT3G23170, XTH13, AT1G44020, ASP5, AT3G01930, AT1G69890, SQE6, AT3G51410, AT5G50930, AT4G21450, AT5G07430, AT5G52150, CAD6, AT4G22050, AT2G19010,
AT4G22980, CALS1, AT4G02820, AT3G22150, RDM4, AT3G06868, AT1G63790, AT1G30740, AT3G19035, AT5G25585, AT3G24110, AT4G11745, AT5G54100, UGT71C2, PMT5, GDI2, bZIP4, AT3G59370, LTP4, PRA1.B5, AT1G24620, AT5G13720, AT2G01900, AT5G51610, AT2G03420,
AT3G50230, AT2G36370, BIG, AT2G32320, OEP37, AT1G21580, AT3G07600, AT3G18430, AT3G09830, RAB11c, AT2G44600, AT2G25482, MES11, AT5G58840, AT2G18750, CYP709B1, AT5G11880, AT1G26730, AT4G33467, AT4G15545, AT3G59890, PRXR1, AT4G37225, AT2G25890, NAC064,
AT1G24420, EC1.4, LpxB, TPR1, AT5G55660, ARFA1B, KAPP, AT2G24240, ATOEP16-2, AT5G06520, AT1G59800, AT4G02450, SCO1, AT3G50840, AT4G03140, AT3G04480, GAE3, AT5G05090, bZIP42, AT3G60318, AT2G02700, EXPA20, TOPP1, AT5G66650, AT1G23570,
RBP31, AT5G46960, AT1G54440, LDL2, RD20, AT4G01910, AT3G52920, AT5G47390, RH20, AT1G62978, AT3G56408, AT1G80620, SLP2, AT2G17150, RABG1, AT3G59765, MLP329, TPPJ, AT5G55856, AT2G03010, AT4G31340, STE14A, AT3G55550, AT4G28340, AT2G22900,
AT1G30170, CYCD7;1, AT2G22420, AT3G47348, AT1G30660, AT1G03220, WIP2, AT3G19895, AT3G52500, MYB69, ENODL6, AT3G62950, AT1G27700, AT2G30220, AT4G39840, AT2G18780, AT1G67570, SULTR4;2, GAPC2, ABCB5, AT3G62730, HVA22E, AT2G45010, AT2G17043, AT5G23330,
AT1G75160, PEPR2, AT4G12130, AT1G61180, RD28, AT5G07572, AT1G10990, AT3G21465, AT2G22802, AT3G61410, AT3G10815, LP1, AT4G11290, AT4G22810, AT5G43211, AT2G28680, MIOX4, AT3G20720, AT4G05091, AT1G49940, XBAT33, AT5G49200, MYB19, AT3G61300, NRT2:1,
AT5G46580, CHLI1, AT3G28650, AT4G15096, AT3G45680, AT3G18957, AT3G47210, CYP706A3, AT4G18335, AT3G54310, SUP, UPL2, AT3G18420, IQD1, AT4G32375, AT3G50505, AT2G34315, AT3G11100, CHX16, AT1G56060, NRPB11, AT3G24040, AT2G18330, AT4G20460, MTO3,
NSP1, AT4G23460, BETA-TIP, AT5G54520, SDG21, CLE5, AT4G15460, AT1G22320, AT5G39900, AT2G36695, AT2G01300, AT5G17073, GRL, AT3G24670, AT2G47390, AT2G37230, DES-1-LIKE, AT3G46310, STO, HK5, AT2G04910, AT5G49560, AT5G22280, AT1G50570, NDL1,
LACS2, AT4G27190, OVA5, AT3G21770, AT3G43180, AT4G38401, AT2G22160, TAFII21, AT2G36440, AT4G24760, AT5G64190, MIR171a, AT1G27670, CIP111, RPI2, AT4G29950, SS2, GSTU4, AT2G40130, MYB66, AT3G13650, Y14, AT5G45580, DEAR3, AT1G12423,
AT5G11420, REV, OCT4, PCK2, RTFL20, AT4G18823, AT3G18815, AT5G03837, LCR51, UGT89B1, AT1G19330, AT5G04790, ENT6, AT2G40390, CYP706A1, AT2G37140, AT3G53668, AT5G63170, GC4, AT3G29070, AT1G16170, RLP12, DXPS1, AT5G01881, AT4G35130,
AT2G19540, AT1G05700, AT2G46890, HCF153, AT5G57625, AT5G63460, AtS40-3, AT3G22570, IDA, KAS III, LSMT-L, MIR393a, AT2G41810, BOB1, HDA15, AT3G48220, AT3G10260, AT1G17850, TRM26, RAP2.10, AT2G18010, RLK, LpxD1, AT5G40460, APT1,
AT5G66940, AGL24, AT1G52140, AT2G36240, DTX35, AT3G01690, AT1G29179, VOZ1, AT5G59770, AT3G15130, AT1G70160, AT5G43740, AT5G25030, AT3G18050, AT5G47306, AT3G58000, AT2G27590, EIF4E, PAPS3, AT1G12530, RAP2.7, AT4G11177, AT5G22810, AT2G26860, AT1G67060,
AT1G05870, SHA1, AGL31, HDG11, AT5G24650, ARL, AT5G14050, AT5G42530, SRS, AT5G03510, AT1G62290, AT5G47030, AT2G22760, AT3G62810, AT5G50000, AT1G76280, MSL3, TET16, DHNAT2, PCK1, AT1G27540, AT4G26480, AT4G01703, ASL15, AT5G62780,
AT3G49080, GPAT3, AT3G19300, TOE3, AT1G54120, AT5G46105, GSK1, AT5G55750, AT4G01671, AT3G62735, XTH11, AT3G60450, AT3G22220, AT4G28350, AT1G14230, MIR156g, RABA5E, MLP423, AT4G27120, AT2G04400, AT1G14930, AT3G50050, AT3G05540, AGL51, AT3G45110,
AT1G02710, AT1G79570, AT4G28780, AT1G18735, EMB2296, TIP4;1, EXLA1, AT5G20885, AT3G61770, AT2G32600, AT1G49800, CCP2, PHO2, AT1G20540, AT1G65250, PRS, IBM1, AT4G40050, AT2G43780, AT4G37030, AT4G28840, RAP2.2, AT2G46120, AT3G22520, AT4G29260,
AT3G26460, CYP71B37, MIR426, AT5G63120, XTH10, MYB46, WRKY27, AT1G61260, AT2G05970, FAB1, AT2G20720, AT3G04485, AT3G24518, UGT74E2, AT3G20710, SS1, AT5G06380, AT1G07300, EMB3131, AT2G37910, AT3G22121, AT4G25070, AT1G51030, AT3G04854, SKP2B,
SBP3, PEPR1, AT2G17160, AT1G05150, PIF3, IPK2a, CYP705A24, MKP1, SWEET4, RABA6a, AT2G40435, AT1G14470, AT5G65320, AT1G70581, AT1G60340, AT5G17740, AT1G69710, TBL7, AT4G36980, RGTA2, LOH2, AT1G20430, GTG1, AT5G13310, AT4G29270,
SRF3, AT1G04171, NAC012, AT1G34520, AT1G23160, CRK, AT3G16060, AT1G32600, AT5G20580, AT1G66852, AT3G22250, IPT7, ACBP4, AT2G27229, SNRK2-8, MLP34, AT2G02060, MLS, AT1G09440, AT2G04090, CRK11, AT5G48860, UMAMIT36, CLA1, AT1G20410,
AT1G05930, NRPE5, ACI1, AT3G60560, AT1G10150, AT1G58120, AT2G38905, NSP4, AT2G18721, RR16, ABCG19, AT5G13140, AT2G37290, AT3G44140, AT1G02074, AT4G36960, AT1G22440, SPPL4, SNX1, AT5G43020, CM3, AT3G11680, GSTU3, GRP17, SCRL12,
AT5G64710, AT3G03680, AT4G21170, AT3G11150, AT5G15780, SKD1, UBC29, TPR9, AT2G33175, AT1G73560, LCR32, AT5G03130, AT3G61400, STP14, AT3G57340, WOX8, ALDH11A3, ABCE1, AT2G25790, AT3G59340, AT2G40250, BRU6, AT2G36724, AT5G62350, ELM1,
AT4G16270, CAB2, PUB39, AT5G09580, PPR40, AT3G58030, AT1G67325, AT2G36170, AT1G64470, AT5G39630, AT5G05120, AT4G16180, AT4G01915, NIH, KRP2, KCS6, AT1G62690, AT3G56540, MEE23, AT5G02890, LCR22, SCL5, AT1G14710, AT1G14450, AIRP2,
AT2G36430, FEZ, AT3G63040, AT5G53592, AT4G10470, AT2G28050, AT1G50120, AT1G57790, AT1G19600, ALD1, AT1G28400, AT4G26540, OPR3, CALS5, AT2G40580, AT1G20230, RBL12, AT4G17850, AT4G34800, AT2G45610, MIR169e, AMP1, AT5G47970, EPF2, AT4G12820,
GSTF4, GATL3, LAG1, AT5G05710, AT1G13930, MEE59, AT2G24130, 5PTase12, AT4G32110, AT3G45220, AT5G63180, AT1G17744, AT5G67430, CLE17, AT5G66580, AT5G66370, AT1G22510, SMT1, AT4G01600, AT5G66910, HTB2, DOF6, BGLU21, AT1G04280, scpl28,
ASHH3, AT2G31220, AT4G29640, AT2G39640, AT5G44562, FLR1, AT2G35637, ftsh3, AT2G16270, CYP703A2, BXL2, AFP2, AT4G23500, AT4G16155, AT3G63090, XPO1B, AT5G18310, AT3G46270, AT4G28770, AT5G38100, AT3G05230, AT4G12670, AT3G24450, AT1G72030, AT4G02715,
AT3G14380, SDG4, AT1G61730, AT1G32930, AT3G55060, AT3G22160, bZIP75, AT3G42148, THY-1, AT1G20970, CYCA2;1, AT3G04650, SRD2, CYN, AT5G01880, AT3G61755, GulLO5, AT5G65340, AT5G61445, AT3G62140, UMAMIT4, ABCI15, PAC1, AT1G73660, AT1G35250,
AT4G34600, APL4, CPUORF47, RPT2, AT4G03811, AT2G16535, AT2G43140, AT1G62240, AT4G11876, AT1G18820, HSFB3, BAP1, PEP7, TBL25, OLI2, AT1G74490, AT5G52160, AT3G11390, AT3G57950, AT4G23530, AT1G70620, SOT7, CYP5, LBD25, AT4G39830,
AT5G59105, YY1, AT1G29620, AT2G42100, AT4G12190, AT5G53486, AT1G31430, AT5G51310, CAD1, AT3G47400, AT5G62080, AT3G50682, FLS5, AT1G75150, AT5G60320, AT5G04810, AT3G45620, AT3G61320, XBCP3, AT3G48070, AT2G10450, AT4G22160, c-NAD-MDH1, AT5G11910, CW9,
AT1G67510, AT1G64107, RKD3, SKS2, BAS1, AT1G62981, AT5G14105, ATPMEPCRC, PDF1.5, AT3G54925, AT2G22220, AT2G38380, AT3G44010, AT5G10020, AT3G23390, AT2G08986, AT1G09010, PAB7, ALDH2B7, ROPGEF14, RHA2B, AT1G13610, AT4G17453, AT3G15605, AT1G80890,
EXPA21, AT1G75290, AT1G63420, AT3G56310, AT2G40640, AT4G24420, AT5G17080, EXL2, PRA1.B3, AT4G00234, AT1G19340, AT5G45910, TBL23, AT2G15670, bZIP3, AT1G04490, AT4G16970, GEX2, AT2G43640, GATL7, AT5G14350, AT4G31480, AT4G17830, DIN2, AT2G42360,
AT2G43445, NEK2, AT1G65352, AT2G10940, AT1G61065, LCR1, PSAE-1, AT3G59845, AT1G68810, GIS, EMB1895, AT2G40480, AT1G75420, AT5G44410, ABCC5, AT1G01990, AT4G01895, MIR865, AT3G46450, AT4G18670, MAX2, AT3G09863, AT5G02480, TCP2, AT1G04230,
AT3G14395, AT1G80030, AT5G43420, AT4G38690, AT1G73580, AT5G66960, AT1G04684, AT3G04640, AT1G25988, ATH1, AT5G07225, CYP81D7, AT2G25312, COBL6, MIR399a, PIP1C, AT5G61290, AT3G53740, FER, AT3G52120, ATPMEPCRD, AT5G06360, AT4G26965, AT5G46000, AT3G57790,
AT5G64320, AT5G12323, AT4G22870, MEB2, AT1G04625, MYB99, AT5G56850, AT1G31940, AT5G07170, AT5G53380, EMB1687, GRP5, LCR38, PDLP1, MRL1, AT1G08120, ABCG39, SRPK4, bHLH071, AT1G60995, AT3G16670, HYH, AT2G03310, AT3G23260, AT3G13040,
FAF1, tny, AT1G50050, BBX21, AT3G62570, AT3G55290, CWINV5, MS2, AT1G01270, QSOX2, CRK25, AT4G05018, OFP10, AT1G24480, AT4G02160, AT5G52090, AT5G61240, AT3G55070, BGLU31, AT3G44430, AT5G25754, AT1G11340, AT1G54980, AT2G43890, AT4G09690,
AT4G32930, TADA, AT3G12012, HFR1, PEL1, TLP1, AT4G10650, AT3G26770, AT4G16835, AT4G32970, AT2G24020, AT3G27500, AT2G30760, AT1G04560, AT4G02950, AT2G24550, AT4G37920, PGA4, ETR1, EXP3, VTC5, MBD1, AT4G36770, AT1G35340, AT1G21670,
AT1G12660, RCA, AT3G50620, SCRL15, AT2G22821, PDC3, AT3G23750, LOI1, CYP71A20, TUB1, HB28, AT1G42960, TBL27, CESA1, PUB8, WIT2, AAP8, AT1G24265, AT5G52930, AT1G14240, DOG1, MSL5, AT1G66220, AT4G37080, SWAP70,
AT3G44428, AT5G48385, AT3G14067, AT2G23067, AT4G22630, AT4G16070, AT1G66110, HB-2, AT3G09510, AT5G67460, AT2G23060, AT1G24405, AT1G56233, AT3G59680, AT3G18360, AT2G13660, AT1G56700, AT1G63080, AT1G61480, TCP4, AT5G26800, AT3G15860, GRH1, AT3G46850, ACL,
AT5G60580, XCT, AT1G62050, AT4G38030, AT5G42690, AT2G43139, NADK1, AT2G16380, AT3G23860, AT1G32583, RHD4, AT5G10530, AT5G12440, AT5G64110, MDHAR, AT1G63950, AT5G37550, AT1G78170, AT5G40900, SSI2, AT3G44630, TRFL9, AT3G22022, WOX4, AT4G03827,
AT1G72880, AT5G24580, scpl33, AT1G67780, AT5G46780, AT4G36430, AT4G17940, AT3G59330, AT5G37900, AT4G15010, AT1G06540, IMP4, LCR15, AT4G38200, AT1G68220, AT2G24870, SSL4, AT5G52280, AT3G58400, NDA1, AT1G07920, PDE327, AT2G14846, PAM68, RBK2,
AT3G11120, AT1G27100, ARA4, CYP714A1, LINC2, AT5G12043, ENODL10, AT1G50630, AT3G60070, AT1G11360, AT5G48830, AT2G15610, AT1G63290, ESR1, WRKY39, AGO9, UBC19, AT1G53180, EPS1, AT5G55290, GUT2, AT5G52050, SDR2, AT3G44870, AGL62,
AT2G22060, AT5G54400, SUV2, AT5G12060, AT4G37510, AT5G16110, LNO1, AT3G57072, RIP3, AT1G31040, CKB2, UGT76E12, AT4G21216, AT1G14040, AT1G01350, CSN5A, CYCA2;3, UMAMIT32, CYP72C1, ATL4H, AT4G15980, NiaP, DEX1, AT5G44990, NF-YC1,
AT5G66985, MYB21, AT5G05200, MYB89, AT1G22550, AT5G46270, AT4G01735, AT5G52980, emb1974, SFC, AT3G18460, AT1G75880, AT5G49152, AT1G70680, UCH2, MIR156e, CAF1b, AT4G22660, GH3.17, AT2G46670, AT3G22810, AT5G18770, AT3G15570, HHP4, AT5G16730,
AT4G27852, AT1G43765, AT1G61353, AT1G24030, IAGLU, AT5G02690, NBP35, YUC4, AT5G06370, AT2G26840, BBX30, AT1G58122, MIR395c, DDB1B, AT1G45545, AT5G57670, CKI1, EXLA2, AT2G47660, AT3G53670, CYP94B2, AT4G38060, PIP2B, AT2G17680, UGT84B2,
AGL48, AT1G10385, AT5G38910, NUDT9, AT3G49320, RHD1, AT5G05230, PIL6, AT1G60580, AT5G05960, AT3G09800, AT1G49460, AT5G07230, VIK, SWI1, TBL3, NEF1, ABCG40, AT4G29240, TPS8, AT3G07260, AT3G52955, AT5G10130, MLO7, AT2G07687,
AT4G37850, AT2G31271, NAC1, AT1G22670, AT3G10510, AAE17, AT1G80150, AT4G03200, AT1G49840, AT4G39130, AT5G42235, MIR399d, AT2G43460, AT1G53550, AT3G58130, AT3G53820, P1R1, AT5G28262, AT1G28030, AT3G13210, AT3G24250, AT3G08840, AT2G15340, AT4G17612, AT1G76070,
AT2G34670, AT3G25640, AT1G13680, AT3G19560, AT4G31860, AT3G54060, FRU, WOX1, LBD10, SOL1, CRK32, AT4G01780, THA2, AT5G07360, AT3G56030, AT2G05530, MBAC1, AT3G03000, BEE3, AT5MAT, AT5G66710, CEP2, EXO70H8, AIR9, MIR869,
AT1G08870, KAN3, PLC5, AT3G06690, AT5G62280, AT3G01185, AGO5, GGPS2, AT1G57830, AT1G50380, AT4G12410, ORP4C, AT1G20690, AT1G64625, AT1G12870, ACR10, AT1G22651, AT4G16430, AT2G47440, bHLH34, AT2G47560, AT3G48344, AT5G20060, REM22, AT3G05685,
AT3G45673, NDA2, AT3G10760, TSA1, BGLU22, PDLP6, AT3G05430, ROD1, AT3G10820, AT4G32750, PHB1, AT2G25185, UBC22, EXLA3, CBL8, NIP6;1, AT4G20450, AT4G30030, AT3G52760, AT4G16220, AGL71, MYB42, AT1G54950, AT1G72510, AT4G25435,
AT1G62760, ATOZI1, AT4G28030, AT3G27809, AT1G68030, AT1G12990, AT5G38020, KCO1, AT5G41940, AT2G26720, TAF11, TTG1, CSLB01, RALFL6, AT1G32385, AT2G36470, AT4G19750, AT3G03590, AT1G05550, PSK3, SCN1, AT5G49610, AT3G44980, AT3G50808, HTA13,
RLP14, AT1G03890, AT3G30380, AT3G03776, WNK1, AT3G19680, FAR7, AT1G49490, ACT2, SRF6, AT1G56020, AT5G42410, AT3G44020, SDE3, AT2G42170, QUL1, AT1G47610, OZF2, AT1G22065, AT5G45920, ARF22, AT1G10585, PCAP1, AT3G13780, CLE41,
AT5G45095, AT3G14520, AT3G58080, SBT4.13, AT2G36770, AT3G29970, AT4G02325, AT1G02210, GRF2, AT5G62770, CYP86C1, IDD2, AT5G41500, RABC2A, AT5G12450, AT1G68670, PIP5K1, AT3G13437, PAP2, HIT3, AT1G55680, AT3G01513, AT2G18540, ETC1, AT5G38490,
JAZ7, AT1G67875, AT4G26650, UGD1, AT5G14035, AT4G34415, VHA-A, AT1G14225, AT1G34350, AQI, PEX7, RVE2, AT3G61117, U2.3, IDH-III, BIR1, AT3G18960, PSS1, AT4G17020, AT2G32350, AT5G03500, ATMDAR2, AT3G06710, PCB2, AT1G15010,
EDA36, RTFL6, AT5G05365, AT4G25845, AT3G61898, AT2G18100, AT1G55546, AT2G36885, ABCB3, AT2G03931, AT2G04045, MEF18, AT2G20360, AT1G11410, AT4G16190, AT1G30020, AT2G35220, AT2G41000, AT1G67330, DJ1F, MEE18, AT5G12300, TBL5, AT5G44283, CSLD4,
AT3G25597, AT1G59885, AT3G62499, AT4G17765, AT3G19480, NEDD1, AT5G02080, AT4G31136, JAL22, AT3G13594, AT5G56452, ORP2B, AT3G18560, CDC6, AT3G58270, AT5G53480, CLPB4, AT3G27510, AT1G50290, MIR390b, NAS1, MHX, BSK6, AT2G43138, AT1G20300,
AT2G28220, AT4G23515, AT4G34320, DAG1, AT5G58800, HCF106, AT3G18350, AT1G69100, AT3G13370, EMB1968, CYP82F1, AT3G03100, HGL1, UGT84A1, MIR775, AT1G55525, AT1G03103, AT2G46190, AT3G42390, AT5G56310, AT3G27210, AT2G46320, LCR33, FKBP15-1, ALL1,
AT1G64490, TAAC, AT1G06148, VAG2, AT5G14560, PIP1B, LCD, AT2G41473, AT3G07660, AT5G55350, PYL5, AT5G51490, AT1G75295, ESK1, CYP710A1, SAM-2, AT5G03310, AT4G33720, RHS18, PHYB, PTI1-4, AT5G48310, OCT2, JAZ5, AT4G16450,
AT3G46666, AT1G14940, AT4G40011, AT5G26320, AT1G22790, WIP3, AT3G52710, TCH2, AT4G19670, AT2G24560, RPS14, AT1G50770, AT5G24220, AT3G05425, AT1G52200, AT1G64380, AT5G40070, ACT3, AT1G70000, PHT1;1, SNRK2.5, AT4G00880, AT5G60310, LCR36, GPX7,
AT1G17860, AT3G18330, AT5G51340, AT3G22560, SPS2F, AT1G50910, VND1, LRL1, UBP14, DND1, AATP1, XTH20, ATCSLA09, AT5G49950, AT2G17710, MYB47, MYB40, KNATM, AT1G69090, AT5G45880, AT4G11970, CSY1, AT3G15111, AT1G12310, AT2G42930,
AT5G01250, AT5G52965, AGP7, AT4G25940, PRPL35, AT2G28200, AT3G56890, AT1G22230, AO1, AT3G05170, AT3G19070, AT3G54530, AT5G66770, AT1G05310, SKIP4, DPE1, AT2G29710, MSR1, AT5G53080, CIPK18, AT3G49230, AT4G28085, AT1G27020, AT1G02540, ABCG22,
MAP70-4, PIP2A, STN7, PIRL5, BBX15, AT5G42660, LYK2, MLO10, AT1G10586, AT1G43040, AT5G59330, AT1G76980, CUL2, LRX3, PUMP1, PQL3, AT4G35670, BEE2, AT3G27400, PYK10, AT1G20132, ACA2, AT4G12450, BLH6, AT1G67000,
AT1G70030, AT1G70640, AT3G57020, AT4G00600, AT1G77220, AT5G26730, AT1G13570, PLA2-GAMMA, AT3G20650, PCME, RRF, HVA22C, AT1G30140, BBX14, AT2G30985, DOF4.3, AT1G50750, AT5G40981, AT5G48270, KAC2, AT4G13992, AT3G46840, AT3G44326, DL1E, MBF1A,
VGDH2, CNGC17, AT4G28800, PUT5, AT1G52750, AT3G11690, AT3G20030, AT3G19360, AT2G37700, MYB84, AT5G63350, AT2G43141, AT5G15820, FT, AT1G11320, PSAO, AT1G77700, AT2G46100, LSH5, RTFL14, AT4G05140, CLE21, KCS9, AT5G50020, GulLO3,
ICL, LCR8, NUDT12, AT3G62988, AT3G06460, AT3G19430, AT1G05650, AT3G57320, AT3G54100, AT5G42500, AT3G60680, AT3G05220, MSL2, RAC6, SUVR2, AT5G15815, AT1G19900, AT1G30720, AT1G52470, AT4G12617, AT3G12010, AT5G59470, WRKY23, LCR27, AT1G44940,
AT5G14460, SAE2, AT4G35030, AT5G51880, AT4G27250, AT3G06019, AT2G27650, CER2, AT2G27660, PLC1, AT4G33565, AT5G35740, AT4G10080, AT3G55390, AT4G24644, SRT1, AT1G76360, AT5G42223, MLO8, AT5G15008, AT1G17160, AT5G11280, AT5G52970, AT2G17190, GN,
AT3G22436, AT3G25290, AT3G16175, AT1G08910, MYB49, PMI15, AT4G11985, AT5G61450, HAC5, AT3G25099, AT5G55855, AT3G51330, WRKY65, YUC5, AT1G27530, AT3G20655, MUTE, AGL97, AT5G38270, AT4G22800, GA2OX8, DGK1, AOC3, AT5G37280, SAC52,
PLL5, AT5G06730, AT5G18130, AT4G14345, HDG4, EXO70H7, AT4G30150, AT4G04580, AT4G29440, HB-7, AT2G04700, BGLU16, AT4G36640, SEX1, AT5G07870, AT3G49460, AT3G17340, AT5G52020, AT5G44530, HBT, ABCB4, RWA2, AT5G63130, TGA7, AAP6,
CAT6, AT5G51520, AT1G04445, IMPA-5, AT1G02810, AT3G59730, AT3G60080, RBL, AT5G39430, LETM2, AT2G42240, AT1G20310, AT4G32000, LBD15, AT1G22890, EFS, AT1G43171, AT1G76878, MIR847, AT3G58820, scpl35, AT1G76065, AT5G52030, AT4G20470, AT1G19210,
MC9, C4H, AT4G16200, AT3G60075, TRM82, AT4G29620, ERS2, RLP44, AT2G42990, IAA28, AT4G32530, MIR391, AT5G62800, CAB3, AT1G07470, MTPB1, BETA-UP, CLV1, FdC2, AT4G09731, PP2C74, CXE17, AT1G55260, AT1G70944, AT5G51280,
AT1G04720, RALFL9, LCR81, AT5G61660, HB24, AT2G13900, AT1G10740, GUT15, FLA18, MIR165b, AT5G45973, AT3G32040, AT3G42150, AT5G25040, AT5G27530, AT5G48730, AT4G16770, AT5G26200, AT2G40004, AT3G05746, AT3G46990, AT5G24070, SIP1, AT3G03700, iqd9,
AT1G77992, MRH1, MC1, PELPK2, AT4G18260, AT5G12050, AT1G54070, SNRK2.2, TIR1, AT3G03880, GSA1, AT3G15700, AT1G57770, AT1G51040, SEC61 BETA, AT1G68585, SULTR4;1, AT1G04778, AT3G14250, AT3G50674, AT4G19760, LETM1, AT5G40810, AT5G54630, AT2G01330,
AT4G33390, TPR2, ABCG32, PSK2, NAI1, GolS7, AT5G42430, CYP71B4, AT3G54730, PP2-A13, AT1G27008, AT5G10420, TLL1, SPDS2, GAUT15, AT4G30662, AT3G10790, AT1G21975, AT4G27840, FLA9, HR1, AT3G17400, AT4G36000, AT5G44286, AT5G59360,
AT2G40081, PKT4, MPK19, EXPA2, GRI, AT2G35380, AT1G14630, CSLB02, emb2184, HAI3, AT1G75870, ERF1, AT2G29360, PIN8, AT5G19960, AT1G30690, AT1G79870, HCHIB, AT5G06010, AT2G04280, AT2G04115, XTH6, CAM2, AT3G09850, MYB74,
RAN4, CRU3, AT1G56415, AT1G66720, MKS1, AT2G04039, RING1A, BHLH100, AT2G02515, AT1G53860, AT5G19390, WRI1, TBP1, AT1G10110, AT3G23950, AT1G67430, AT2G33780, AT2G29970, AT2G20597, AT3G30200, PSK5, AT5G21100, AT4G34412, AT4G15020, AT3G49330,
AT5G49000, AT4G18570, AT5G23400, AT1G05280, AT4G28690, AT1G28160, AT2G36090, WIN1, DRT100, AT5G54145, AT4G12950, AT4G12825, AT1G75960, BIN2, AT5G26130, AT1G15470, AT2G43340, AT4G03000, AT2G36410, FRO5, AT3G02200, AT1G73570, AT4G04985, MUR4, AT5G01230,
AT3G15280, TCP17, AT3G59610, AT3G06840, AT1G80320, AT5G23840, PAD4, CLE8, AT4G32760, COR314-TM2, AT4G28706, XTH8, CRR4, AT1G17830, MBD12, AT1G01240, AT3G62060, AT1G69080, AT1G20225, AT1G06090, AT3G20920, AT5G20700, AT1G76050, AT3G01202, AT4G09110,
ABCG42, ZW2, ASN3, AT5G59660, bZIP58, AT3G11300, EXPA7, COPT2, FIM5, AT5G08250, SEP1, AT1G65240, BGLU28, AT3G51930, AT3G59068, AT2G39000, PPR596, J2, AT4G19160, AT1G76210, SP1L5, AT4G22485, AT1G68270, AT4G18690, AT3G04270,
AT5G61710, AT5G27930, AT1G12320, P5CS2, HTB11, AT1G70340, AT2G26882, AT2G22960, AT4G19440, AT2G44220, AT2G16510, AT3G01190, AT2G40980, AT2G15318, AT4G26400, AT4G39675, AT5G52940, AT1G69460, MIR776, AT5G56075, PHT4;3, POL, AT1G06990, BES1, IDD16,
NPC2, AT4G10550, AT1G02550, AT3G29036, AT1G19490, DDL, MAN1, APE2, CRK42, AT1G14048, AT3G13061, AT1G18485, AT4G36750, AT3G28321, ABCC14, AT1G60060, GA3OX2, AT5G36960, RL4, AT4G17790, AT1G25320, POB1, BRS1, AT1G03100, KOR2,
AT2G14390, CP12-2, ATCES1, IDH-VI, AT4G12270, AT3G14560, AT5G51845, CSLC6, TBP2, AT3G03550, ATMYC1, AT1G18170, KCS16, mtLPD2, AT1G67800, AT3G46890, AT5G51950, ADA2B, MYB121, AT3G59910, AT1G31490, ACA11, MEE26, CYP724A1, AT3G05741,
AT4G16563, CYP707A3, AT3G09960, CRTISO, XRN4, BEN1, AK-HSDH II, DXR, PDF1.3, FIB2, AT3G10580, AT1G80220, AT4G22666, AT5G59690, AT5G17250, ANT1, TIC55-II, PPa4, AT1G27280, IQD27, AT3G43970, PME3, AT3G59850, ROPGEF6, PIN1,
HMGB2, CPK1, DOT5, PRR1, AT5G60760, AT1G68040, AT3G60850, AT1G76170, SMB, ICK6, AT5G37910, AT3G61340, AT2G34510, HSL2, HSBP, AT4G37710, AT3G19800, AT1G02300, AT5G65166, MIR167a, DUF9, AT2G38180, AtIPCS1, QRT1, AT5G15190,
AT3G46720, VEL3, AT2G19530, AT5G43640, AT5G18362, AT4G27652, PUP3, AT2G20380, AT1G33925, AT4G17610, SHM4, AT2G01023, AT5G44630, PHL1, FPA, AT5G59490, AT5G52410, MPK6, AT5G01210, AT2G27430, AT1G44085, CSY5, AT2G36570, AT3G11600, AT4G30410,
AREB3, ADF2, AT2G30320, NUDT17, EMB3113, ETT, AT4G21215, AT1G50603, AT5G60390, VHA-A2, BAS, CPR1, AT5G22560, ZW9, MAPKKK14, AT1G27090, AT3G60286, AT1G63570, AT1G77520, AT1G30190, GlcNAc1pUT2, AT5G53905, AT2G29310, AT1G12570, AT1G61170,
ROPGAP3, AT1G07795, AT3G44713, STV1, PIP5K9, AT3G45810, SUT4, SKdZeta, FRD3, AT2G43137, AT5G58420, AT5G23520, TPR12, AT1G76728, GSO1, AT1G34480, ZCF125, AT2G28120, AT1G76580, AT5G54569, AT4G00890, AT3G23870, AT1G80120, AT4G18340, AT5G44540,
TMN7, SHD, AT5G06790, AT1G50780, AT5G62760, LST8-1, AT5G07590, AT5G12850, STOP1, AT1G05320, LHT2, AT5G16430, AT1G59570, AT1G73530, AT1G31370, ICDH, AT2G17000, AT1G50732, PHT4;2, AT3G62360, ABCG13, RH36, AT2G24440, AT3G59570, MIPS1,
AT1G19230, AT5G21080, AT1G63850, AT4G02200, AT5G40595, AT2G42660, AT3G05160, AT5G42203, UBC30, AT5G10770, AT4G16475, SAG29, HSD2, SDH2-3, AT5G04020, AT1G74280, AT1G06830, AT5G23155, AT5G40348, AT3G61310, AT4G16230, AT3G15350, COPT1, AT3G55420, AT1G33900,
NSP2, AT5G62370, AGP4, TNO1, AT5G61490, AT2G30620, AT3G63233, AT3G59940, LHCA2, AT1G54880, AT1G10190, AT3G57400, AT1G01840, AT5G22070, AT2G42030, AT2G03330, RBE, AT1G67820, SDN3, ERL1, AT1G60783, PIP1A, APG12B, AT4G10500, AT3G07450,
MTO2, AT1G63580, SDP6, AT2G24600, AT1G23150, AT1G14190, NUDX14, TUB7, GLYR1, AT4G15990, CHLM, AT5G14210, AT1G73780, CKX3, ADF9, AT4G10930, AT3G32980, PLP9, AT5G14920, AT2G41710, AT5G47330, CFIM-25, COBL7, AT3G08570, AT1G64355,
AT4G37690, ANAC026, AT1G80325, AT1G63110, AT5G46100, AT1G17080, CRK34, NF-YA4, AT5G22555, AT3G61678, EMB3129, AT5G48790, PHB, AT1G23149, LAS1, AT3G13140, AT5G61110, CLE19, AT4G22400, AT3G54830, RLP15, AT3G06760, AT1G01630, AT5G17700, AT5G62130,
AT1G62421, AT3G56180, WRKY18, EC1.1, AT1G64020, AT2G41130, AT2G43590, AT5G26673, TYRDC, PUB29, AT1G73110, GEM, AT3G58676, NTL8, NRPA2, AT5G62400, AT2G23200, AT1G28375, AT5G44260, MTACP-1, AT2G47500, RPP27, AT1G75550, ELF4, AT3G51360,
ORP1A, AT4G29980, LAX3, AT2G22955, ACA.l, MLP43, RAD23A, AT1G27710, AT3G52700, AT5G36240, AT1G64618, AT3G14880, AT1G45230, PSBO2, AT5G55650, AT1G28306, AT3G50695, IAA6, PBS1, ARF4, AT3G22920, RABA5d, PRORP3, AT4G17998, AT5G05113,
TOR, AT5G64816, AT1G22110, AT5G66240, MYB30, AT1G43005, AT5G52780, NAP, ROPGEF12, AT1G28250, UMAMIT33, AT3G13062, AT4G21323, AT4G29654, AT5G65207, AT5G15120, AT5G49990, AT4G32924, ALY1, AT1G80880, MIR823, AT1G20810, AT1G01830, CYP712A1, AT5G61880,
RR23, AT3G02840, AT1G79060, NET2C, AT3G03350, PLC9, LSU3, AT5G10150, Hop3, JR1, DOF4.7, AT2G21110, PAO4, AT3G25660, SKOR, AT5G08050, RLP56, MPI7, CLT1, RBL7, AT1G49640, AT5G04120, AT5G62110, AT1G05291, AT5G22355,
LON3, AT4G16980, PUM14, AT1G75260, MPK20, AT5G22550, ARL2, AT5G60800, AT1G29180, AT4G02190, STP9, LCR23, AT4G01110, GGP1, EIP9, PDE135, UTR3, AT3G19310, AT3G13590, AT2G27140, AT1G02370, AO, AT1G08670, AT1G48745, AT5G59760,
ENT1, PLE, AT1G09310, AT5G57035, AT3G59350, NRPB9B, AT1G55045, TAF12, AT1G04140, AT5G66720, AT3G62820, AT3G52490, AT4G26980, PIP2;4, AT5G46890, KEA4, NAC003, PATL2, AT2G36053, AT1G02320, AT1G02305, AT4G38410, AT2G28790, AT3G15480, AT4G17690,
AT4G15660, AT1G17300, LBD11, AT3G11950, AT5G65650, AT4G16670, AT2G43120, AT3G20160, AT1G63130, AT5G26670, AT1G44941, AT4G29110, AT5G52810, AT2G33960, COL9, LCR69, AT3G49490, AT1G74350, AT4G39820, AT1G61600, AT5G57910, AT4G31130, AT5G40590, AT3G61750, AT1G70550,
HB-12, AT2G17630, AT1G69130, LCR50, AT1G04320, AT4G32290, AT2G30650, AT3G05935, ZIP12, AT4G15420, AT2G20595, SOFL2, AGD9, AT1G17670, AT5G38300, MAKR4, AT3G11210, AT3G14920, AT4G23760, ACD5, LEP, AT5G26990, AT2G25500, BGAL1, AT5G38810,
AT3G24420, NDF5, AT1G06340, AT4G29960, AT1G67590, AT1G30814, AT2G31370, AT3G62990, AT3G29034, AT1G26620, AT3G17120, AT5G63740, EMB1467, AT4G38070, CDI, GLP9, AT2G36330, CYP78A6, DOT1, ATG2, AT5G47480, WRKY49, UBC9, ATP-PRT2, AT2G04395,
AT3G20555, AT4G30990, AT4G03290, AT3G01230, AT3G59415, DL1C, AT3G46050, AT5G21090, QRT2, AT3G11773, AT1G34380, ADH1, AT5G14390, TBL8, AGL78, AT5G49210, AT1G74830, AT2G23920, AT2G43261, IQD28, AT3G15140, AT5G16800, LCR, AT3G60647, AT1G21370,
AT3G12000, AT2G28240
